DDX21
Homo sapiens, Enrichr library BioPlex 2017

Set type: proteins that physically interact with the named protein or belong to its complex
Resource: http://bioplex.hms.harvard.edu/

Genes (20):
MACROH2A2, RRS1, RBM4, FGF8, RPL37A, CNBP, ZCRB1, RBM34, NIFK, ZC3H3, WDR46, H1-6, NPM1, E4F1, FGF3, RPL30, SYNCRIP, ZNF512, GPATCH4, MECP2
